Organism: Homo sapiens
Source: DisGeNET, all sources
Class: Neoplastic Process

Score 0.1 to 0.3 (1):
- GATA1 (GATA binding protein 1)

Score below 0.1, mostly text-mined (37):
- MRTFA (myocardin related transcription factor A)
- RBM15 (RNA binding motif protein 15)
- RUNX1 (RUNX family transcription factor 1)
- CCR7 (C-C motif chemokine receptor 7)
- MECOM (MDS1 and EVI1 complex locus)
- EVPL (envoplakin)
- JAK3 (Janus kinase 3)
- MAL (mal, T cell differentiation protein (MAL blood group))
- MPO (myeloperoxidase)
- MIR100HG (mir-100-let-7a-2-mir-125b-1 cluster host gene)
- ABL1 (ABL proto-oncogene 1, non-receptor tyrosine kinase)
- ATM (ATM serine/threonine kinase)
- CD38 (CD38 molecule)
- CSF1R (colony stimulating factor 1 receptor)
- ETV6 (ETS variant transcription factor 6)
- BPTF (bromodomain PHD finger transcription factor)
- GP1BA (glycoprotein Ib platelet subunit alpha)
- MNX1 (motor neuron and pancreas homeobox 1)
- RBPJ (recombination signal binding protein for immunoglobulin kappa J region)
- IL1A (interleukin 1 alpha)
- IL1B (interleukin 1 beta)
- ITGAL (integrin subunit alpha L)
- KMT2A (lysine methyltransferase 2A)
- NRAS (NRAS proto-oncogene, GTPase)
- NUP98 (nucleoporin 98 and 96 precursor)
- PDGFB (platelet derived growth factor subunit B)
- SRF (serum response factor)
- TP53 (tumor protein p53)
- MLLT10 (MLLT10 histone lysine methyltransferase DOT1L cofactor)
- ABCG2 (ATP binding cassette subfamily G member 2 (JR blood group))
- FXR2 (FMR1 autosomal homolog 2)
- ESPL1 (extra spindle pole bodies like 1, separase)
- RBM6 (RNA binding motif protein 6)
- CCDC28A (coiled-coil domain containing 28A)
- IGHV1-12 (immunoglobulin heavy variable 1-12 (pseudogene))
- MIR99AHG (mir-99a-let-7c cluster host gene)
- MIR125B2 (microRNA 125b-2)

Disease: Adult Acute Megakaryoblastic Leukemia
UMLS: C0279632
